Organism: Homo sapiens
Source: ChEA3 tissue library, adipose
Content: genes co-expressed with the factor in samples of this tissue

Co-expressed genes (300):
HOXB6 KLHL10 ALDH3B2 CITED1 PDE1B NR1H3 PRSS50 KLHDC8B STAR KRT79 RTL9 AOC2 ALAS1 ACY1 LGALS12 ASS1 XPNPEP1 ITIH1 RAB19 RAC3 RXRG RP11-278L15.6 MIEF1 SLC27A3 SSTR3
ACAD8 DDX28 FNDC11 COX10 BSCL2 NSDHL THEM6 SLC2A6 BBOX1 CHIAP2 GAS2L2 FRMD8 RP11-573D15.1 IFI27L1 SARS2 TALDO1 MRPS16 KCNK7 LRRN4CL ACLY YARS2 STK32C CDH22 FNDC4 GRPEL1
PAX3 SLC25A20 FCRLB EI24 FAM219B SLC25A1 NHLRC1 MOGAT1 MKNK2 SYN2 OXSM SCAMP5 PDSS1 NLE1 CAMK1 RRP9 UBL4B AP3B2 CAPN5 MVD PEX19 ESRRA VPS37D LBHD1 DNPEP
PRKAR2A DDIT4L RP5-862K6.4 POLD2 AMBRA1 MRPL37 CASP7 C19orf12 GPER1 POLR1E HROB AFG3L2 LETM1 METAP1D ACSF2 COL5A3 MTFP1 ADISSP RP5-994D16.12 PDSS2 GLYCTK SMYD5 FASTKD5 MRM3 TMIGD2
RP11-500M8.7 MRPS27 ITPA RPP40 SLC25A13 MTRNR2L5 EIF4A1P4 ALDH1B1 TMX2 AQP11 UQCC3 PLCD1 ANKDD1B STEEP1 CCDC85B ZNF821 HACL2 GLIPR2 ASS1P9 ALDOA IZUMO4 FAM151A VPS25 RP11-350J20.9 ACAT2
CIMAP1C PYCR3 MRPL10 ARFGAP2 REN VANGL1 RP11-234B24.6 FPGS SLC25A22 DCTN4 CHCHD7 TBCC EBP PANK1 VILL PIERCE1 DOLK RP11-261C10.8 BNIP1 ABHD14A EEF1GP1 TIMM22 MRPL44 APOC1P1 APRT
SLC67A2 DNAJA3 UQCRFS1P1 VAX2 STARD7 TRAP1 MRPS18B DNAJC11 UTP4 SHBG MTRNR2L4 RPS2P32 PCYT2 EARS2 PKD2L1 ZBTB42 ATP10A FAR2 RTN4IP1 UROS SNTA1 UFSP1 AK4P1 HADHA CIAPIN1
TOMM5 HSPA8P8 COMMD9 AIMP2 ATOSB C14orf180 ANKRD35 VDAC2 DDX49 FOXRED1 ATP5PB CH507-236L23.4 SLC9A6 PARS2 PCK1 PPP2R5D LPCAT3 ABHD10 LARS2 MRPL30 ANXA6 SLC25A17 PHB1 C1orf50 ECSIT
HMGCL MRPS35 UGT1A4 CIDECP1 TOMM40L FITM2 EIPR1 DUS2 UMODL1 NECAB3 USP5 ACAA2 ATP5F1AP2 RP11-302I18.1 ABHD15 ALKBH1 TLCD1 COA3 DEAF1 ESPNL C1orf53 AGK C1QBP ARMC6 MAIP1
TIMM44 MVK MRPS18A NECAP1 RP11-395P16.1 GSTZ1 NUDT19 TST LACTB2 COQ9 ANO10 SAMM50 FLVCR2 SFXN4 PLCXD1 HACD1 GLRX2 HADHB DOLPP1 NUDT17 LETM1P2 LANCL2 PREB MICU1 RPL12P8
POMGNT1 CHP1 HILPDA OXA1L COG4 SLC61A1 UQCC1 FARS2 ABHD12 COQ2 TREX1 TWF2 ACSS2 TARS2 RPUSD2 EEF1A1P26 MPDU1 RP11-405L18.4 AC007325.4 HOMEZ MPC2 FCRLA RIMS4 ACADS HAVCR1
ALG9 SLC66A2 OSBPL11 TP53I3 MTCO2P22 ETFA RP11-104G3.7 COA4 TTC38 RP11-382M14.1 MRPL45 LYPLA1 CLTCL1 HSPA8P1 SMPD2 RPS18P12 FASTKD4 NMT1 COPS7A TMEM177 ZC3HC1 SV2A POMGNT2 BRMS1 CETN2

Transcription factor: HOXB8 (homeobox B8)
